Organism: Nakaseomyces glabratus CBS 138
Source: Gene Ontology annotations
Aspect: molecular function
Evidence codes: IEA electronic annotation

Genes annotated directly (2):
- CAGL0I10791g: enables, IEA
- CAGL0L05676g: enables, IEA

GO term: amino acid binding
Binding to an amino acid, organic acids containing one or more amino substituents.
Identifier: GO:0016597
Parent terms: is a binding
